Organism: Schizosaccharomyces pombe
Source: Gene Ontology annotations
Aspect: cellular component
Evidence codes: IDA direct assay; IPI physical interaction

Genes annotated directly (3):
- mcm4 (MCM DNA helicase complex subunit Mcm4): is active in, IDA (existence overlaps mitotic G1 phase) PMID:10747035; IDA (existence overlaps mitotic M phase) PMID:10747035; IDA (existence overlaps exit from mitosis) PMID:10747035
- slx1 (structure-specific endonuclease catalytic subunit Slx1): is active in, IDA PMID:14528010
- slx4 (structure-specific endonuclease subunit Slx4): is active in, IPI with slx1 PMID:14528010

GO term: rDNA protrusion
Any of the tandem arrays of rDNA localized at the periphery of the nucleus and protruding into the nucleolus, and associated proteins. May be visible as a single or double spot by DAPI staining.
Identifier: GO:0030875
Synonyms: ribosomal DNA protrusion
Parent terms: is a cellular anatomical structure; part of nucleolar chromatin
